GO term: pancreatic epsilon cell differentiation
Species: Sus scrofa
Database: Gene Ontology annotations
Description: The process in which relatively unspecialized cells acquire specialized structural and functional features of a pancreatic epsilon cell. A pancreatic epsilon cell is a cell in the pancreas that secretes ghrelin.
Identifier: GO:0090104
Synonyms: pancreatic E cell differentiation
Parent terms: is a enteroendocrine cell differentiation; part of endocrine pancreas development
Aspect: biological process
Evidence codes: IEA electronic annotation

Genes annotated directly (1):
- RFX6 (regulatory factor X6): involved in, IEA
